Set: pop-1
Organism: Caenorhabditis elegans
Source: WormEnrichr library PPI Hubs BioGRID 2018
Set type: interaction partners of the named gene

Genes (13):
- bar-1 (Beta-catenin/armadillo-related protein 1)
- cbp-1 (Protein cbp-1)
- egl-5 (Homeobox protein egl-5)
- EP300
- eya-1 (Protein phosphatase eya-1)
- F08G2.5 (WW domain-containing protein)
- hda-1 (Histone deacetylase 1)
- lit-1 (Serine/threonine kinase NLK)
- par-5 (14-3-3 domain-containing protein;14-3-3-like protein 1)
- pop-1 (Protein pop-1)
- sys-1 (Beta-catenin homolog sys-1)
- unc-37 (Transcription factor unc-37)
- wrm-1 (Armadillo repeat-containing protein wrm-1)
